# RHYNS syndrome

Organism: Homo sapiens
Source: GenCC gene-disease validity submissions

Genes (1):
- TMEM67 (transmembrane protein 67): supportive (autosomal recessive, Orphanet) PMID:29891882

Identifier: MONDO:0011202
